# LEUTX (leucine twenty homeobox)

Organism: Homo sapiens
Source: ChEA3 tissue library, cervix
Content: genes co-expressed with the factor in samples of this tissue

Co-expressed genes (300):
GTF2IP6, IGHEP1, NUP58P1, RP11-678G14.5, BTBD7P2, HMGB3P30, NDUFA5P5, RP11-536C10.11, RP11-162D9.1, RP1-107N3.1, RP11-521P1.1, ZNF735, DSTNP4, RP11-61F5.1, RP11-775B15.3, RNASE9, ACTR3BP2, CTD-2576D5.3, RP3-508D13.1, ZNF72BP, RP11-529A4.12, UBE2V2P1, RP11-382F24.1, FAM187B, TIMM17BP1,
RP11-407A16.1, FAM47DP, TRBV13, RP4-570O12.2, RPIAP1, FAM177A1P1, RP11-417D4.1, AC007568.1, RPL23AP73, SLC25A51P1, NFU1P1, HNRNPFP1, RP11-561N12.2, TAS2R60, RP11-35D5.4, SPATA31D3, CTD-2012B7.1, E2F6P3, RP11-613H2.3, DASS-23B5.2, BNIP3P15, CTD-2325K12.1, GCG, RP13-395E19.2, NUDT19P5,
RFPL3, KRT72, RP11-462H3.2, RP11-195F19.29, TRIM53AP, CTC-505O3.1, RP11-218E15.1, RP11-367O10.1, RPL7P29, CTD-2611O12.6, TUBB8P8, GLTPP1, RP11-1348G14.7, RP11-640I15.2, SPATA31D4, RP11-58A17.3, PCDHB17P, RP11-383G10.1, TIMCCP1, IGBP1P3, EIF3IP1, RP11-136I13.1, RP11-316E14.2, UBE2CP4, OR7E62P,
ETV3L, SPATA31E1, RPL5P28, SERPINA2, MTNR1B, THUMPD1P1, OR2AG1, UBE2V1P5, RP3-347M6.3, RP11-366M4.15, SLC25A15P4, CSH1, RP13-644M16.5, RP11-640B6.1, RPS10P21, CNOT7P1, EIF4EP3, RPL23AP28, RP11-677O4.4, HNRNPA1P19, RP1-102E24.6, PGAM1P1, RPL31P33, HNRNPUP1, TMEM161BP1,
BLOC1S2P1, CTC-235G5.2, SNX6P1, OR7E99P, HSPA8P20, SLC10A2, NPM1P2, HM190170.1, UBE2NP1, RP11-444B24.2, AKR1B1P2, RP11-545A16.3, AHCYP3, ARL2BPP2, NPM1P47, SUMO1P4, RPSAP57, RP11-332P22.2, CICP13, RP11-259G18.3, RP11-410C4.1, CCT6P4, RP11-420O16.2, RP11-429H5.1, RPLP0P11,
OR2T8, AFG3L2P1, RP11-307F22.2, PCNPP4, AKR1C5P, RPS26P45, SPCS2P1, MAPK6P4, FOXA3, FTLP14, RP11-959F10.5, RP1-273G13.2, RP11-368M16.10, RP11-564P9.1, AC114755.7, KRT37, AC104131.1, RP11-457K10.2, LRAT, OR1K1, RP11-75A9.1, CTC-512J14.7, RPS6P7, PDYN, CFL1P4,
HNRNPA1P74, RP11-578F21.2, OSBPL9P2, FN1, RP11-342F17.2, MT1HL1, IL1RAPL2, RP11-281O15.7, RP11-313J2.1, EEF1GP2, HMGB3P2, RP11-606P2.1, RP11-295P22.2, BTBD10P1, RP11-1042B17.2, TOX4, TUBB8P9, PSMC1P11, HNRNPDP1, RP11-365F18.6, MMP1, RP11-561N12.5, RP11-478C6.5, AARS1P1, ABC12-47043100G14.2,
ABC9-43961700F1.1, ABCB10P1, ABHD17AP8, AC002127.2, AC004386.3, AC004866.1, AC005042.1, AC005176.3, AC005357.1, AC005626.3, AC006070.12, AC006133.3, AC006133.7, AC006328.1, AC006335.10, AC006335.6, AC006366.3, AC006390.4, AC006445.1, AC006499.9, AC006987.5, AC006989.2, AC007115.3, AC007274.2, AC007274.5,
AC007322.1, AC007322.3, AC007322.5, AC007322.7, AC007742.3, AC007967.3, AC007967.4, AC008173.1, AC008622.1, AC008641.1, AC008746.10, AC008984.5, AC009121.1, AC009161.1, AC009237.13, LINC03052, AC009237.4, AC009237.5, AC009237.6, AC009491.1, AC009491.2, AC009494.3, AC009892.2, AC009892.5, AC009892.9,
AC009947.2, AC009965.1, AC010086.5, AC010141.1, AC010141.4, AC010141.6, AC010141.8, AC010153.3, AC010518.2, AC010518.3, AC010655.1, AC010731.6, AC011233.2, AC011380.1, AC011998.2, AC012005.2, AC012075.1, AC012363.1, AC013269.5, AC013442.1, AC016694.2, AC016734.1, AC016907.2, AC016991.1, AC017019.1,
AC018880.2, AC018892.8, AC018902.1, AC019185.3, AC022210.1, AC023128.2, AC023274.4, AC023274.6, AC024361.1, AC026449.1, AC037482.2, AC053503.2, AC055866.1, AC062016.1, AC063956.1, AC063956.2, AC068135.1, AC068287.1, AC069499.1, AC073130.2, AC078899.4, AC079767.3, AC083939.1, AC084121.14, AC087499.8,
AC087651.1, AC087651.2, AC091069.1, AC091304.1, AC092421.1, AC092601.1, AC092628.3, AC097463.2, AC098784.1, AC103563.2, AC103563.6, AC104389.1, AC104389.2, AC104581.1, AC105009.1, AC106883.1, AC114755.2, AC126407.1, AC127391.3, AC133104.2, AC136896.2, AC151960.1, ACTR3BP1, ACTR3BP6, AE000659.41
